dystonia
Mus musculus, Rat Genome Database disease ontology annotations

A movement disease that is characterized by involuntary muscle contractions causing repetitive or twisting movements.

Identifier: DOID:543
Synonyms: adult-onset dystonia; adult onset dystonias; adult onset idiopathic focal dystonias; adult onset idiopathic torsion dystonias; autosomal dominant familial dystonia; Autosomal Recessive Familial Dystonia
Parent terms: is a movement disease; is a Dyskinesias
Child terms with annotated genes: deafness-dystonia-optic neuronopathy syndrome (2); generalized dystonia (21); focal dystonia (65); multifocal dystonia (3); segmental dystonia (1); autosomal recessive Segawa syndrome (2); Parkinson's disease 14 (2); dystonia 28, childhood-onset (1); dystonia 30 (1); dystonia 31 (1); dystonia 32 (1); dystonia 33 (2); episodic kinesigenic dyskinesia 3 (1); dystonia 35, childhood-onset (1); dystonia 37, early-onset with striatal lesions (1); dystonia 22, juvenile-onset (1); dystonia 22, adult-onset (1); paroxysmal nonkinesigenic dyskinesia 3 (1); early-onset dystonia and/or spastic paraplegia (9); dopamine transporter deficiency syndrome (5); hypermanganesemia with dystonia (2); Siddiqi syndrome (1); childhood-onset dystonia with optic atrophy and basal ganglia abnormalities (1); myoclonic dystonia (3); DOPA-responsive dystonia (1); dystonia 9 (1); glucose transporter type 1 deficiency syndrome 2 (2); paroxysmal nonkinesigenic dyskinesia 1 (1); dystonia 12 (3); sepiapterin reductase deficiency (1); Rolandic epilepsy-paroxysmal exercise-induced dystonia-writer's cramp syndrome (1); Microcephaly, Cataracts, Impaired Intellectual Development, and Dystonia with Abnormal Striatum (1); Mitochondrial Dystonia (1); NEURODEVELOPMENTAL DISORDER WITH DYSTONIA AND SEIZURES (1); Leukoencephalopathy with Dystonia and Motor Neuropathy (1); NEURODEVELOPMENTAL DISORDER WITH ABSENT SPEECH AND MOVEMENT AND BEHAVIORAL ABNORMALITIES (1); Juvenile-Onset Dystonia (1); Episodic Kinesigenic Dyskinesia (3); Dystonia 38, susceptibility to (1)
Evidence codes: IAGP association of genotype and phenotype; ISO sequence orthology

Genes annotated directly (181):
- 1600014C10Rik (RIKEN cDNA 1600014C10 gene): ISO from ClinVar PMID:21981780
- Actb: ISO from ClinVar PMID:12325076; ISO from CTD PMID:16685646
- Actl6b: ISO from ClinVar PMID:25741868
- Adcy5: ISO from ClinVar PMID:11310626
- Adgrv1: ISO from ClinVar PMID:25741868
- Afg3l2: ISO from ClinVar PMID:25741868
- Aldh18a1 (aldehyde dehydrogenase 18 family, member A1): ISO from ClinVar PMID:25077174
- Aldh5a1: ISO from CTD PMID:17438226
- Als2: ISO from ClinVar PMID:32581362
- Ano3: ISO from CTD; ISO from ClinVar PMID:16199547
- Ap4m1: ISO from ClinVar PMID:24700674
- Ap5z1: ISO from ClinVar PMID:25741868
- Arf3: ISO from ClinVar PMID:25741868
- Arfgef3 (ARFGEF family member 3): ISO from ClinVar PMID:25741868
- Atcay: IAGP PMID:14556008; ISO PMID:16246457
- Atl1: ISO from ClinVar PMID:15184642
- Atp1a3: ISO from CTD PMID:15260953; ISO from ClinVar PMID:15260953
- Atp2b4: ISO PMID:17092653
- Atp7b: ISO from ClinVar PMID:25741868
- Atp8a2: ISO from ClinVar PMID:25741868
- Atrx: ISO from ClinVar PMID:25741868
- Bche: ISO PMID:2953866
- Braf: ISO from ClinVar PMID:17551924
- Brca1: ISO from ClinVar PMID:25741868
- Cacna1a: ISO from ClinVar PMID:10024348
- Cacna1d: ISO from ClinVar PMID:26680202
- Cacna1e: ISO from ClinVar PMID:25741868
- Cacna1g: ISO from ClinVar PMID:25741868
- Cask: ISO from ClinVar PMID:25741868
- Cbs: ISO from ClinVar PMID:10338090
- Ccdc142 (coiled-coil domain containing 142): ISO from ClinVar PMID:16697227
- Cdk13: ISO from ClinVar PMID:25741868
- Chd3: ISO from ClinVar PMID:22495309
- Chd8: ISO from ClinVar PMID:25741868
- Chrna4: ISO from CTD PMID:19404753
- Ciz1: ISO from ClinVar PMID:16199547; ISO from CTD PMID:23222958
- Cntnap1: ISO from ClinVar PMID:25741868
- Col6a3: ISO from CTD
- Coq8a: ISO from ClinVar PMID:22036850
- Cp: ISO from ClinVar PMID:16629161
- Csf1r: ISO from ClinVar PMID:22197934
- Ctnnb1: ISO from ClinVar PMID:23033978
- Cyfip2: ISO from ClinVar PMID:21107423
- Cyp27a1 (cytochrome P450, family 27, subfamily a, polypeptide 1): ISO from ClinVar PMID:25558065
- Cyp2d22: ISO from CTD PMID:16702617
- Dctn1: ISO from ClinVar PMID:25741868
- Ddc: ISO from ClinVar PMID:25001633
- Ddx3x: ISO from ClinVar PMID:22722829
- Dhtkd1: ISO from ClinVar PMID:25741868
- Drd2: ISO from ClinVar PMID:10208638
- Echs1: ISO from ClinVar PMID:25741868
- Eef1a2: ISO from ClinVar PMID:25741868
- Eif2ak2: ISO from ClinVar PMID:25741868
- Eif4g1: ISO from ClinVar PMID:25741868
- F11: ISO from ClinVar PMID:15026311
- Fa2h: ISO from ClinVar PMID:25741868
- Fbn2: ISO from ClinVar PMID:17576681
- Foxg1: ISO from ClinVar PMID:19578037
- Fus: ISO from ClinVar PMID:25741868
- G6pdx: ISO from ClinVar PMID:10221015
- Gabbr2: ISO from ClinVar PMID:25741868
- Gabrb2 (gamma-aminobutyric acid type A receptor subunit beta 2): ISO from ClinVar PMID:25741868
- Gabrg2: ISO from ClinVar PMID:25741868
- Gch1: ISO from CTD PMID:15389992; ISO from ClinVar PMID:18276179; ISO PMID:7874165
- Gfm1: ISO from ClinVar PMID:25741868
- Glra1: ISO from CTD PMID:17114051
- Gnal: ISO from ClinVar PMID:16199547; ISO from CTD PMID:23222958; ISO PMID:31678405
- Gnb1: ISO from ClinVar PMID:19344873
- Gria3: ISO from ClinVar PMID:20716669
- Grin2a: ISO from ClinVar PMID:25741868
- Grin2b: ISO from ClinVar PMID:25741868
- Hpd: ISO from ClinVar PMID:32581362
- Ifih1: ISO from ClinVar PMID:24686847
- Ireb2: ISO from ClinVar PMID:25741868
- Irf2bpl: ISO from ClinVar PMID:25741868
- Itpr1: ISO from ClinVar PMID:10664581
- Kansl1: ISO from ClinVar PMID:25741868
- Kat6b: ISO from ClinVar PMID:25741868
- Kcnd3: ISO from ClinVar PMID:25741868
- Kcnq2 (potassium voltage-gated channel, subfamily Q, member 2): ISO from ClinVar PMID:12742592
- Kif1a: ISO from ClinVar PMID:25741868
- Kif5a: ISO from ClinVar PMID:18853458
- Klhl7: ISO from ClinVar PMID:25741868
- Kmt2b: ISO from CTD; ISO from ClinVar PMID:25741868; ISO from CTD PMID:27992417
- Knl1: ISO from ClinVar PMID:18414213
- L2hgdh (L-2-hydroxyglutarate dehydrogenase): ISO from ClinVar PMID:16134148
- Lama2: ISO from ClinVar PMID:16199547
- Lonp1: ISO from ClinVar PMID:25741868
- Lrrk2 (leucine-rich repeat kinase 2): ISO from ClinVar PMID:25741868
- Mecp2: ISO from ClinVar PMID:10508514
- Mecr: ISO from ClinVar PMID:17576681
- Med27: ISO from ClinVar PMID:25741868
- Mef2c: ISO from ClinVar PMID:25741868
- Mipep: ISO from ClinVar PMID:25741868
- Mocs1: ISO from ClinVar PMID:25741868
- Msh6: ISO from ClinVar PMID:25741868
- mt-Nd1: ISO from ClinVar PMID:15466014
- mt-Nd4: ISO from ClinVar PMID:14581685
- mt-Tk: ISO from ClinVar PMID:12784281
- mt-Tl1: ISO from ClinVar PMID:25741868
- Mvk: ISO from ClinVar PMID:10369261
- Naa15: ISO from ClinVar PMID:25741868
- Nars2: ISO from ClinVar PMID:28492532
- Nat8: ISO from ClinVar PMID:16697227
- Ndufb11: ISO from ClinVar PMID:25741868
- Nefl: ISO from ClinVar PMID:12477167
- Ngly1: ISO from ClinVar PMID:24651605
- Npc1: ISO from ClinVar PMID:10521290
- Ogt (O-linked N-acetylglucosamine (GlcNAc) transferase (UDP-N-acetylglucosamine:polypeptide-N-acetylglucosaminyl transferase)): ISO from ClinVar PMID:25741868
- Ophn1: ISO from ClinVar PMID:25741868
- Otog: ISO from ClinVar PMID:25741868
- Pank2 (pantothenate kinase 2): ISO from ClinVar PMID:11479594
- Pdha1: ISO from ClinVar PMID:17043409
- Penk: ISO PMID:22595488
- Pex6: ISO from ClinVar PMID:19877282
- Phip: ISO from ClinVar PMID:25741868
- Pign: ISO from ClinVar PMID:25741868
- Pla2g6: ISO from ClinVar PMID:18414213
- Pmm2: ISO from ClinVar PMID:10386614
- Pnkd: ISO from ClinVar PMID:15262732
- Pnpla6: ISO from ClinVar PMID:25033069
- Pnpla8: ISO from ClinVar PMID:25741868
- Polr3a (polymerase (RNA) III (DNA directed) polypeptide A): ISO from ClinVar PMID:16199547
- Ppfia3: ISO from ClinVar PMID:25741868
- Ppp5c: ISO from ClinVar PMID:35361529
- Prkra: ISO from CTD; ISO from CTD PMID:18243799
- Psen1: ISO from ClinVar PMID:24121961
- Pts: ISO from ClinVar PMID:10585341
- Rab18: ISO from ClinVar PMID:25741868
- Rarb (retinoic acid receptor, beta): ISO from ClinVar PMID:25741868
- Rnaseh2a: ISO from ClinVar PMID:25741868
- Rttn: ISO from ClinVar PMID:25741868
- Satb1: ISO from ClinVar PMID:28492532
- Satb2: ISO from ClinVar PMID:25533962
- Scn2a: ISO from ClinVar PMID:18414213
- Scp2: ISO from CTD PMID:16685654
- Sdha: ISO from ClinVar PMID:20484225
- Serac1: ISO from CTD PMID:22683713
- Setbp1: ISO from ClinVar PMID:25741868
- Setx: ISO from ClinVar PMID:28492532
- Slc16a2: ISO from ClinVar PMID:20083155
- Slc18a2: ISO from ClinVar PMID:25741868
- Slc19a3 (solute carrier family 19, member 3): ISO from ClinVar PMID:25741868
- Slc2a1: ISO from ClinVar PMID:10980529
- Slc30a10: ISO from CTD PMID:22926781
- Slc39a14 (solute carrier family 39 (zinc transporter), member 14): ISO from ClinVar PMID:25741868
- Slc6a1: ISO from ClinVar PMID:25741868
- Slc6a8: ISO from ClinVar PMID:15154114
- Smarca4: ISO from ClinVar PMID:25741868
- Sox6: ISO from ClinVar PMID:25741868
- Spast: ISO from ClinVar PMID:28492532
- Spg11: ISO from ClinVar PMID:25741868
- Spop: ISO from ClinVar PMID:25741868
- Spr: ISO from ClinVar PMID:11443547 | susceptibility, ISO PMID:11443547
- Sqstm1: ISO from ClinVar PMID:24042580
- Stxbp1: ISO from ClinVar PMID:25741868
- Suclg1: ISO from ClinVar PMID:20197121
- Syncrip: ISO from ClinVar PMID:25741868
- Tango2: ISO from ClinVar PMID:26805781
- Tbc1d24 (TBC1 domain family, member 24): ISO from ClinVar PMID:16855591
- Th: ISO from ClinVar PMID:10407773; ISO from CTD PMID:15505183
- Thap1: ISO from CTD PMID:23222958; ISO from ClinVar PMID:32581362
- Thoc6: ISO from ClinVar PMID:25741868
- Timm8a1: ISO PMID:11601506 | susceptibility, ISO PMID:11405816
- Tmem151a: ISO from ClinVar PMID:25741868
- Tomm70a: ISO from ClinVar PMID:25741868
- Tor1a: ISO from ClinVar PMID:16199547; ISO from CTD PMID:20227500; ISO from CTD PMID:23222958
- Tpk1: ISO from ClinVar PMID:25741868
- Trpm3: ISO from ClinVar PMID:25741868
- Tspear: ISO from ClinVar PMID:24033266
- Ttc19: ISO from ClinVar PMID:25741868
- Tubb4a (tubulin, beta 4A class IVA): ISO from ClinVar PMID:22791712
- Ugp2: ISO from ClinVar PMID:25741868
- Unc93b1 (unc-93 homolog B1, TLR signaling regulator): ISO from ClinVar PMID:38780621
- Vps13a: ISO from ClinVar PMID:25741868
- Vps4a: ISO from ClinVar PMID:25741868
- Wac: ISO from ClinVar PMID:16199547
- Wdr73 (WD repeat domain 73): ISO from ClinVar PMID:32581362
- Wwox: ISO from ClinVar PMID:25741868
- Zfp142: ISO from ClinVar PMID:25741868
- Zfp292: ISO from ClinVar PMID:25741868

Genes annotated directly: ISO from ClinVar (22):
Taf1 Tspoap1 Pik3ca Orc3 Slc30a9 Ank2 Slc6a3 Unc80 Shank1 Adar Plekhg2 Papss1 Pura Fasn Csde1 Tars2 Dlg4 Impdh2 Hecw2 Camk2b Polr3b Myo5a

Further genes annotated to more specific terms (76):
2700049A03Rik Actl6a Adss1 Ankrd11 Aopep Arid2 Atm Atp13a2 Atp5f1b Atp5mc3 Cacna1b Cc2d1a Des Dok7 Drd1 Drd5 Ebf3 Efemp1 Eif2a Epg5 Ezh1 Fbxo7 Fitm2 Flt4 Gabra3
Gata1 Gli3 Gys2 H2-Ab1 Hivep2 Hpca Kcna1 Kcna4 Kcnj10 Kcnma1 Kcnn2 Kcnt1 Kctd17 Kdm5b Kmt2a Kmt2c Kmt2d Kmt5b Lig3 Lsm7 Map2k1 Mbd5 mt-Tc Nexmif Nup54
Otogl Pafah1b1 Pibf1 Piezo2 Pqbp1 Prrt2 Ptch1 Ryr1 Setd5 Sgce Shq1 Slc25a4 Slc25a46 Slc2a10 Smarce1 Stag1 Tbck Trpv4 Ube2i Ube3c Vps11 Vps16 Wars2 Zbtb10 Zbtb20
Zfp532
